Organism: Homo sapiens
Source: Harmonizome dataset GO Biological Process Annotations 2023
Set type: biological process
Association: gene-biological process associations from curated gene annotations
Measurement: association by literature curation

Genes (66):
BCL9 BCL9L CAV1 CCL14 CDH3 CSNK1E CTNNB1 DIXDC1 DVL1 DVL2 DVL3 FRAT1 FRAT2 FRZB FZD1 FZD10 FZD2 FZD3 FZD4 FZD5 FZD6 FZD7 FZD8 FZD9 GATA3
GSK3B JUP LEF1 LRP5 LRP6 LRRK2 NID1 NR4A2 PPP1CA PTEN RAB5A RARG RYK SFRP1 SFRP2 SFRP4 SFRP5 SIAH1 SIAH2 TCF7 TCF7L1 TCF7L2 WNT1 WNT10A WNT10B
WNT11 WNT16 WNT2 WNT2B WNT3 WNT3A WNT4 WNT5A WNT5B WNT6 WNT7A WNT7B WNT8A WNT8B WNT9A WNT9B

Set: canonical Wnt signaling pathway
The series of molecular signals initiated by binding of a Wnt protein to a frizzled family receptor on the surface of the target cell, followed by propagation of the signal via beta-catenin, and ending with a change in transcription of target genes. In this pathway, the activated receptor signals via downstream effectors that result in the inhibition of beta-catenin phosphorylation, thereby preventing degradation of beta-catenin. Stabilized beta-catenin can then accumulate and travel to the nucleus to trigger changes in transcription of target genes. (Gene Ontology, GO_0060070)
Link: http://amigo.geneontology.org/amigo/term/GO_0060070
